# NONHSAG009220

Organism: Homo sapiens
Source: miEAA, NPInter mature

microRNAs (8):
- hsa-miR-132-3p
- hsa-miR-144-3p
- hsa-miR-186-3p
- hsa-miR-208a-3p
- hsa-miR-208b-3p
- hsa-miR-212-5p
- hsa-miR-410-3p
- hsa-miR-499a-3p
